# MZF1 (myeloid zinc finger 1)

Organism: Homo sapiens
Source: ChEA3 tissue library, skin
Content: genes co-expressed with the factor in samples of this tissue

Co-expressed genes (299):
RP11-335E8.1, SUCLA2P2, CTD-2269E23.3, AC073091.2, MYH4, RP11-299H22.3, OR52D1, NBPF5P, OR51I1, OR8D1, GS1-600G8.4, RP11-601H16.1, PCDHA3, PCDHA8, BAGE2, OR8D2, AKAP8P1, PES1P1, OR51M1, MYH13, ATXN3L, OR51Q1, OR8G2P, SRSF1P1, OR10D3,
OR51B6, EIF3FP1, MED15P7, RP11-42L13.3, RP11-536C10.10, POTEG, AC104389.31, NFYAP1, OR51B8P, OR51I2, OR8B8, MED15P1, TPTE, RP13-492C18.2, OR8B2, RP11-467M13.3, OR8X1P, POTEI, POTEE, OR51J1, GTF2IP13, TUFMP1, MYH1, CCDC144NL, OR8B4,
RP11-275A14.1, OR51B3P, SPATA31C2, OR8B10P, AC000374.1, OR8B6P, RP11-262H14.5, AC009310.1, OGT, RP11-419C19.3, OR8G1, OR8G3, OR51B2, GOLGA2P11, OR8C1P, RP11-419C19.1, CTD-2269E23.2, RP11-345K9.3, ALK, RYR2, GRAMD4P2, PHF2P2, RPL32P14, TMPRSS5, PMPCAP1,
SYTL5, NF1P8, PCDHA2, OR8A2P, WDR27, OR51A10P, DUXAP9, DNM1, NSUN5P1, LA16C-3G11.7, HERC2P2, AACSP1, SALL4P1, NF1P6, RPP40P1, ANKRD30A, AC136616.1, SOX5, CENPIP1, PCDHA7, RP11-702C7.1, RP11-536C10.26, GOLGA8A, FAR2P4, TBX10,
AC104057.1, WI2-88277B6.1, GRM8, SLITRK5, SLC6A10P, AC104073.1, EPHA3, RP11-697E23.1, RP11-667F9.1, OR8B9P, CCNL2, PHB2, RP11-454P7.3, SUCLG2P4, OR8B1P, INTS4P2, FAR2P1, ACTBL2, OR6L2P, ACP6, INTS3, AGMO, COL19A1, EYA4, SLC5A3,
ABCC6P1, FOXR2, DCAF8, RAC1P9, SLC26A2, RP11-1415C14.3, SMG1P5, CTD-2134P3.2, OR8Q1P, RP11-378I6.2, RP11-848G14.5, AL356585.1, AL356585.2, RGPD2, AC000362.1, POTEH, CLPSL1, WWP2, AC002075.3, INTS4P1, OR51K1P, MS4A13, TMTC2, WASH5P, DMRTA1,
NTN3, RP13-146A14.1, RP11-378I6.3, RP11-124L9.2, GAMTP2, INTS4, POLR2J2, PPFIBP1, SLC25A24P1, TUBB8P1, AL589743.1, MOCOS, RP11-746P2.3, PCDHA10, DNHD1, UBR4, RHPN1, SNX18P12, RP11-328P23.2, OR3D1P, LENG8, KCNV2, BX004987.1, PCDHA6, RP11-498E11.2,
RP11-419L9.1, SORCS1, FAM186B, RP11-373A6.1, PDE3A, BMS1P22, OR51B5, RP11-1023L17.2, RP11-91P24.3, TFAP2B, MORC4, TRPM3, NBPF4, DPPA3P3, COL9A3, MMP16, RP11-344E13.1, MEOX2, VENTXP3, NF1P7, SLC16A6P1, MELTF, AP000705.6, KRT8P4, BX072566.1,
TAS2R3, OR13G1, BIRC6, FAR2P2, PLXNB3, GLI4, CH17-38B12.4, TXNL1P1, ATP13A1, CCDC144BP, DPY19L3, CREBZF, RP11-381O7.3, FP325317.1, HGF, RP11-366M4.14, STX16, PKD1P6, RP11-206L10.2, BICD1, AP000769.1, SUGP2, SLC26A1, ZNF608, RP11-236F9.2,
GRIA2, MAPK8IP3, FNBP4, DYNC2H1, UHRF2, BMS1P13, MAN2C1, TRRAP, TNRC6A, MYSM1, RP11-401G5.1, RP11-42L13.2, SHROOM4, CLK3, USP34, SPICE1, PDCD11, LUC7L3, SNX18P3, VN1R53P, ZNF783, C20orf204, STX16-NPEPL1, ZMYND8, PAQR6,
PIGG, ANKRD18A, NR2C2, RP11-574E24.3, CCDC57, ERBB3, OR8G5, AL050303.11, BRD9, THADA, GRAMD4P4, MTAP, PDPR, USP24P1, PHB1P13, NUTM2D, STAG3, NPAS2, CDRT15P5, OR5AW1P, CCDC102B, AQP7P1, POTEF, AC087499.5, ITGB3,
HNRNPA1P29, CHRM3, PRSS33, RP11-460N11.2, RBM39, POTEB, RP11-167P23.4, NBEA, UBE2G2, PABPC1L, RP11-288C17.1, RARRES2P2, HERC2P10, ZNF324, TBC1D8, BOD1L1, RP4-789D17.4, SLFNL1, RP11-488L18.4, MRPS25, FAM27E3, AC009477.7, NAIP, ZNF75BP
